Organism: Mus musculus
Source: Gene Ontology annotations
Aspect: biological process
Evidence codes: ISO sequence orthology

Genes annotated directly (1):
- Chrna7 (cholinergic receptor, nicotinic, alpha polypeptide 7): involved in, ISO

Further genes annotated to more specific terms (36):
Htr3a, Atp1a3, Nlgn1, Grik4, Grin2c, Htr3b, Grid1, Camk2a, Grin2d, Shank1, Adrb2, Ptk2b, Grin1, Cdk5r1, Grin2a, Gria2, Grin3b, Grid2, Gria4, Mef2c, Gria3, Cln3, Grik3, Gria1, Grik2,
Dlg4, Grik1, Plp1, Nrxn1, Rasd1, App, Grik5, Grin2b, Grin3a, Cpeb4, Gm527

GO term: ligand-gated ion channel signaling pathway
The series of molecular signals initiated by activation of a ligand-gated ion channel on the surface of a cell. The pathway begins with binding of an extracellular ligand to a ligand-gated ion channel and ends with a molecular function that directly regulates a downstream cellular process, e.g. transcription.
Identifier: GO:1990806
Synonyms: ligand-gated ion channel signalling pathway
Parent terms: is a signal transduction
Child terms with annotated genes: ionotropic glutamate receptor signaling pathway (34); serotonin-gated cation-selective signaling pathway (2)
